GO term: secretory granule lumen
Species: Rattus norvegicus
Database: Gene Ontology annotations
Description: The volume enclosed by the membrane of a secretory granule.
Identifier: GO:0034774
Parent terms: is a cytoplasmic vesicle lumen; part of secretory granule
Child terms with annotated genes: chromaffin granule lumen (2); azurophil granule lumen (2); acrosomal lumen (2); dense core granule lumen (9)
Aspect: cellular component
Evidence codes: IEA electronic annotation; ISO sequence orthology; ISS sequence or structural similarity; TAS traceable author statement

Genes annotated directly (5):
- Serpini1 (serpin family I member 1): located in, ISO
- Grp (gastrin releasing peptide): located in, ISS
- Pcsk1 (proprotein convertase subtilisin/kexin type 1): located in, TAS; IEA
- Dbh (dopamine beta-hydroxylase): located in, ISS; ISO
- Pcsk2 (proprotein convertase subtilisin/kexin type 2): located in, TAS; IEA

Further genes annotated to more specific terms (13):
Adcyap1, Cck, Crh, Ghrl, Hcrt, Igf1, Pdyn, Penk, Prss57, Prtn3, Spata31, Vps13a, Zp3r
